chalcone isomerase activity
Arabidopsis thaliana, Gene Ontology annotations

Catalysis of the reaction: a chalcone = a flavanone.

Identifier: GO:0045430
Synonyms: chalcone-flavanone isomerase activity
Parent terms: is a intramolecular lyase activity
Aspect: molecular function
Evidence codes: IEA electronic annotation; IMP mutant phenotype

Genes annotated directly (3):
- AT5G66220 (Chalcone-flavanone isomerase family protein): enables, IMP PMID:1354004; IEA
- CHIL (Chalcone-flavanone isomerase family protein): enables, IEA
- TT5 (Chalcone-flavanone isomerase family protein): enables, IMP PMID:1354004; IEA
